# N-glycan processing to lysosome (GO:0016256)

Organism: Mus musculus
Source: miEAA, GO Annotations indirect mature

microRNAs (3):
mmu-miR-15a-5p, mmu-miR-324-3p, mmu-miR-340-5p
